GO term: ATP:ADP adenylyltransferase activity
Species: Xenopus tropicalis
Database: Gene Ontology annotations
Description: Catalysis of the reaction: ADP + ATP = phosphate + P(1),P(4)-bis(5'-adenosyl)tetraphosphate.
Identifier: GO:0003877
Parent terms: is a adenylyltransferase activity
Aspect: molecular function
Evidence codes: IBA biological aspect of ancestor

Genes annotated directly (1):
- kars1 (lysyl-tRNA synthetase 1): enables, IBA
